# lumbar dorsal root ganglion Endothelin 1 neuron, peripheral nervous system

Organism: Homo sapiens
Source: Human Reference Atlas ASCT+B tables
Organ: peripheral nervous system
References: Giaid (1989) https://doi.org/10.1073/pnas.86.19.7634; https://doi.org/10.1073/pnas.86.19.7634; Haberberger (2019) https://doi.org/10.3389/fncel.2019.00271; https://doi.org/10.3389/fncel.2019.002711

Protein markers (1):
- EDN1 (endothelin 1)

Located in: Lumbar dorsal root ganglion
